Compound: PD081979
Species: Homo sapiens
Database: Probes & Drugs

Targets (4):
- DHFR (dihydrofolate reductase): biochemical pActivity 6.43
- FOLA: biochemical pActivity 5.28
- THYA: biochemical pActivity 7.85
- TYMS (thymidylate synthetase): biochemical pActivity 8.26
